microRNA set: diaphragm contraction (GO:0002086)
Species: Mus musculus
Database: miEAA, GO Annotations indirect mature

microRNAs (13):
- mmu-miR-10b-5p
- mmu-miR-1195
- mmu-miR-1199-5p
- mmu-miR-3089-5p
- mmu-miR-665-3p
- mmu-miR-3064-3p
- mmu-miR-804
- mmu-miR-706
- mmu-miR-5135
- mmu-miR-339-5p
- mmu-miR-10a-5p
- mmu-miR-3075-5p
- mmu-miR-3109-3p
